# positive regulation of glutamate secretion

Organism: Rattus norvegicus
Source: Gene Ontology annotations
Aspect: biological process
Evidence codes: IDA direct assay; IEA electronic annotation; IMP mutant phenotype; ISO sequence orthology

Any process that activates or increases the frequency, rate or extent of the controlled release of glutamate.

Genes annotated directly (13):
- Nr3c1 (nuclear receptor subfamily 3, group C, member 1): involved in, IMP PMID:19484722
- Syt4 (synaptotagmin 4): involved in, IEA; ISO
- Avpr1a (arginine vasopressin receptor 1A): involved in, IMP PMID:17877638; IEA
- Cck (cholecystokinin): involved in, IDA PMID:20392936
- P2rx7 (purinergic receptor P2X 7): acts upstream of or within, ISO
- Gabbr1 (gamma-aminobutyric acid type B receptor subunit 1): involved in, IMP PMID:18765663
- Dpysl2 (dihydropyrimidinase-like 2): involved in, IDA PMID:19755421
- Grin2b (glutamate ionotropic receptor NMDA type subunit 2B): involved in, IDA PMID:16407536
- Avp (arginine vasopressin): involved in, IMP PMID:17877638
- Avpr1b (arginine vasopressin receptor 1B): involved in, IMP PMID:17877638; IEA
- Adora2a (adenosine A2a receptor): involved in, IDA PMID:16481441
- Kmo (kynurenine 3-monooxygenase): involved in, IMP PMID:15829251
- Ntsr1 (neurotensin receptor 1): involved in, IMP PMID:18063561

Further genes annotated to more specific terms (6):
Dtnbp1, Ptger2, Ptgs2, Rab3gap1, Snap25, Stxbp1

Identifier: GO:0014049
Synonyms: up regulation of glutamate secretion; up-regulation of glutamate secretion; upregulation of glutamate secretion
Parent terms: is a regulation of glutamate secretion; is a positive regulation of organic acid transport; is a positive regulation of amino acid transport; is a positive regulation of secretion by cell
Regulates: positively regulates glutamate secretion
Child terms with annotated genes: positive regulation of glutamate secretion, neurotransmission (7)
